Organism: Rattus norvegicus
Source: Gene Ontology annotations
Aspect: biological process
Evidence codes: ISO sequence orthology

Genes annotated directly (1):
- Folh1 (folate hydrolase 1): involved in, ISO

GO term: intestinal folate absorption
Uptake of folic into the blood by absorption from the small intestine.
Identifier: GO:0098829
Parent terms: is a intestinal absorption
